SP1 (Sp1 transcription factor)
Homo sapiens, ChEA3 tissue library, colon

Content: genes co-expressed with the factor in samples of this tissue

Co-expressed genes (300):
ZC3H11A, DDX17, ZNF33A, KIAA0232, BRWD3, KDM3B, UBR2, CNOT1, STRN, TMEM181, PPM1A, RALGAPB, LARP4B, LNX2, EFCAB14, PUM2, TRIP12, GPBP1L1, OSBPL11, KLF3, ARFGEF1, RPS6KA3, BICRAL, NCOA2, AP1G1,
UTP14C, OSBP, MAP3K2, SLC38A1, HIPK1, CD2AP, ZNF217, EEIG2, ATP11B, SETD2, GNAQ, SOS2, ARFGEF2, FAM120A, NIPBL, ERBIN, DSG2, ZNF24, USP12, APAF1, KLHDC10, NSD3, NPEPPS, ZFP91, PAFAH1B1,
ECPAS, MAPK6, DICER1, LATS1, TM9SF3, ZFP62, AFDN, DNAJC3, RC3H1, TASOR, ATAD1, GOLGA4, IBTK, DYRK1A, SCYL2, USP7, PHKB, TBL1XR1, PTBP3, DNAJC13, SOS1, SPG11, MED13, UBE3B, SCAF11,
TCF20, ANKHD1-EIF4EBP3, MYO5B, IPO8, TGOLN2, SLC25A46, CMTM4, GDI2, CTNNA1, GABPA, CASK, UBP1, ZSCAN29, CTNND1, USP24, LCOR, FAM117B, SMC5, FMR1, FNBP1L, ZNF41, WAC, SON, MED14, MAN2A1,
ARHGAP21, ARHGEF11, UBN2, REV1, ZNF318, ZKSCAN1, ATXN1L, NBR1, ZNF75D, ASAP2, FNDC3A, RAB22A, EML4, MAPK1, ATE1, KDM1B, FAM199X, TRIM25, DYRK2, CLINT1, AGFG1, ROCK2, SETX, UFL1, MYO6,
NSD1, BRAF, PRKAA1, UBXN4, AKAP11, ASH1L, DYNC1LI2, N4BP1, SEC24A, UHMK1, PWWP2A, PAPOLA, CUL3, CDS1, ARHGAP35, SMAD4, PRRC2C, MOB1A, ACAP2, TUT7, YWHAZ, EPC2, SPRED1, AFTPH, DENND11,
DLG1, KDM7A, CCDC93, SACM1L, C2CD5, BMP2K, TET3, BIVM-ERCC5, CD164, RAD50, WWP1, STK24, BOD1L1, TMBIM6, TTC3, DDI2, ARHGAP5, TRAPPC10, CLTC, CRYBG1, FBXO11, RASA2, KAT6A, SNX30, ITSN2,
ZNF664, KIAA1671, MARCHF7, IPMK, KLHL36, TMEM131, HOOK1, CELF1, CAB39, MTUS1, NT5C2, HEATR5B, MAP3K5, SPTLC2, SLK, INO80, FOXO3, COPB1, EGLN1, AGGF1, DMXL1, ASB7, SH3D19, FBXO34, PRR14L,
ELK4, ATP2A2, ZNF740, FOXJ3, PANK3, FCHO2, RSBN1, UBE3A, RAB3GAP2, ARHGAP42, GALNT1, CDK19, NR2C2, FAR1, PDS5A, EPCAM, GSK3B, NCOA1, USF3, KTN1, NRIP1, FARP2, LPGAT1, ATP2B1, SLC67A2,
ZNF12, NCOA4, PDZD8, RAB11FIP1, FAM8A1, PTP4A2, BPNT2, IQGAP2, PCGF5, TRIP11, PPP1CB, ZNF33B, ATP1B1, SEPSECS, VPS54, SLC25A24, ATP8B1, CNOT6, MTMR4, RALGPS2, SMCHD1, VPS13D, PPARA, SLC35D1, CDV3,
RCOR1, ARHGEF12, BLTP1, SPTBN1, ZBTB38, TRAK1, SCARB2, SECISBP2, XIAP, DUSP16, ATP2C1, KDM5A, BRD10, MAP3K7, MORC3, FNIP2, MCU, KMT2C, HECTD1, DHX32, GPD2, ZNF609, PSEN1, AHCYL1, OTUD4,
ARFGEF3, PPTC7, KHNYN, VPS36, ABCD3, TOP2B, COP1, DCAF7, RANBP2, TNKS2, DSP, MFSD6, CAPRIN1, ATMIN, TRAPPC11, MYSM1, G3BP2, SNX9, ATXN7, ATP10B, PRDM10, PRP4K, TRIM33, RAVER2, OXSR1
